Organism: Homo sapiens
Source: Enrichr library Rare Diseases GeneRIF Gene Lists
Set type: genes associated with a disease
Resource: https://www.ncbi.nlm.nih.gov/gene/about-generif

Genes (136):
- MMP8 (matrix metallopeptidase 8)
- DDAH2 (DDAH family member 2, ADMA-independent)
- HLA-DRB1 (major histocompatibility complex, class II, DR beta 1)
- IFNG (interferon gamma)
- CYP2D6 (cytochrome P450 family 2 subfamily D member 6 (gene/pseudogene))
- WWC1 (WW and C2 domain containing 1)
- NOS3 (nitric oxide synthase 3)
- DRD2 (dopamine receptor D2)
- CFTR (CF transmembrane conductance regulator)
- PMP22 (peripheral myelin protein 22)
- ERBB2 (erb-b2 receptor tyrosine kinase 2)
- VHL (von Hippel-Lindau tumor suppressor)
- NCAN (neurocan)
- PICALM (phosphatidylinositol binding clathrin assembly protein)
- TP53 (tumor protein p53)
- GFAP (glial fibrillary acidic protein)
- BRAF (B-Raf proto-oncogene, serine/threonine kinase)
- ACE (angiotensin I converting enzyme)
- HLA-DQA1 (major histocompatibility complex, class II, DQ alpha 1)
- GIGYF2 (GRB10 interacting GYF protein 2)
- EDN1 (endothelin 1)
- BDNF (brain derived neurotrophic factor)
- MIA (MIA SH3 domain containing)
- SMAD3 (SMAD family member 3)
- HLA-A (major histocompatibility complex, class I, A)
- RAD51B (RAD51 paralog B)
- HLA-DQB1 (major histocompatibility complex, class II, DQ beta 1)
- KMT2A (lysine methyltransferase 2A)
- TLR4 (toll like receptor 4)
- PTPN22 (protein tyrosine phosphatase non-receptor type 22)
- NFKB1 (nuclear factor kappa B subunit 1)
- LSP1 (lymphocyte specific protein 1)
- CR1 (complement C3b/C4b receptor 1 (Knops blood group))
- ZNF804A (zinc finger protein 804A)
- RB1 (RB transcriptional corepressor 1)
- ADRA2C (adrenoceptor alpha 2C)
- BCHE (butyrylcholinesterase)
- MMP9 (matrix metallopeptidase 9)
- CLU (clusterin)
- MET (MET proto-oncogene, receptor tyrosine kinase)
- KIR2DL3 (killer cell immunoglobulin like receptor, two Ig domains and long cytoplasmic tail 3)
- CXCR1 (C-X-C motif chemokine receptor 1)
- CCR2 (C-C motif chemokine receptor 2)
- TNF (tumor necrosis factor)
- ABCB1 (ATP binding cassette subfamily B member 1)
- SLC4A7 (solute carrier family 4 member 7)
- CYP3A4 (cytochrome P450 family 3 subfamily A member 4)
- SERPINE1 (serpin family E member 1)
- CRYAB (crystallin alpha B)
- ERCC4 (ERCC excision repair 4, endonuclease catalytic subunit)
- MTOR (mechanistic target of rapamycin kinase)
- TLR2 (toll like receptor 2)
- MYC (MYC proto-oncogene, bHLH transcription factor)
- ENPP2 (ectonucleotide pyrophosphatase/phosphodiesterase 2)
- IL10 (interleukin 10)
- MAPT (microtubule associated protein tau)
- SMPD1 (sphingomyelin phosphodiesterase 1)
- STAT3 (signal transducer and activator of transcription 3)
- CASP10 (caspase 10)
- SLC6A4 (solute carrier family 6 member 4)
- EGFR (epidermal growth factor receptor)
- OPA1 (OPA1 mitochondrial dynamin like GTPase)
- MAP3K1 (mitogen-activated protein kinase kinase kinase 1)
- CASP8 (caspase 8)
- TNFSF11 (TNF superfamily member 11)
- GSTT1 (glutathione S-transferase theta 1)
- TGFB1 (transforming growth factor beta 1)
- CFI (complement factor I)
- GAB2 (GRB2 associated binding protein 2)
- NOS2 (nitric oxide synthase 2)
- CYP1B1 (cytochrome P450 family 1 subfamily B member 1)
- CCN2 (cellular communication network factor 2)
- ADRB2 (adrenoceptor beta 2)
- HRAS (HRas proto-oncogene, GTPase)
- TLR9 (toll like receptor 9)
- CXCL12 (C-X-C motif chemokine ligand 12)
- TYMS (thymidylate synthetase)
- BID (BH3 interacting domain death agonist)
- VCAM1 (vascular cell adhesion molecule 1)
- CCL26 (C-C motif chemokine ligand 26)
- FOXP3 (forkhead box P3)
- YAP1 (Yes1 associated transcriptional regulator)
- MIR222 (microRNA 222)
- SMAD2 (SMAD family member 2)
- APOE (apolipoprotein E)
- CCND1 (cyclin D1)
- STXBP4 (syntaxin binding protein 4)
- APP (amyloid beta precursor protein)
- CHEK2 (checkpoint kinase 2)
- IL12B (interleukin 12B)
- BRIP1 (BRCA1 interacting DNA helicase 1)
- CX3CR1 (C-X3-C motif chemokine receptor 1)
- MIR221 (microRNA 221)
- CA2 (carbonic anhydrase 2)
- SNCA (synuclein alpha)
- NEK10 (NIMA related kinase 10)
- DKK2 (dickkopf Wnt signaling pathway inhibitor 2)
- SLC4A1 (solute carrier family 4 member 1 (Diego blood group))
- NOTCH1 (notch receptor 1)
- CDKN1A (cyclin dependent kinase inhibitor 1A)
- SOD2 (superoxide dismutase 2)
- VCP (valosin containing protein)
- VEGFA (vascular endothelial growth factor A)
- IL4 (interleukin 4)
- PDGFRA (platelet derived growth factor receptor alpha)
- CYP2C8 (cytochrome P450 family 2 subfamily C member 8)
- HTT (huntingtin)
- WWTR1 (WW domain containing transcription regulator 1)
- BRCA1 (BRCA1 DNA repair associated)
- ATM (ATM serine/threonine kinase)
- HGF (hepatocyte growth factor)
- SPINK1 (serine peptidase inhibitor Kazal type 1)
- TPH2 (tryptophan hydroxylase 2)
- TM6SF2 (transmembrane 6 superfamily member 2)
- CHI3L1 (chitinase 3 like 1)
- HNF1B (HNF1 homeobox B)
- WDR36 (WD repeat domain 36)
- IFNL3 (interferon lambda 3)
- FCGR2A (Fc gamma receptor IIa)
- FGFR2 (fibroblast growth factor receptor 2)
- ITGB6 (integrin subunit beta 6)
- LOXL1 (lysyl oxidase like 1)
- PGR (progesterone receptor)
- PSEN1 (presenilin 1)
- MTHFR (methylenetetrahydrofolate reductase)
- COMT (catechol-O-methyltransferase)
- IL6 (interleukin 6)
- HLA-DPB1 (major histocompatibility complex, class II, DP beta 1)
- PPARG (peroxisome proliferator activated receptor gamma)
- KPNA2 (karyopherin subunit alpha 2)
- BACE1 (beta-secretase 1)
- HIF1A (hypoxia inducible factor 1 subunit alpha)
- HLA-B (major histocompatibility complex, class I, B)
- MIF (macrophage migration inhibitory factor)
- CCR5 (C-C motif chemokine receptor 5)
- FTO (FTO alpha-ketoglutarate dependent dioxygenase)

Set: Alexander disease
